# 5-hydroxy-L-tryptophan decarboxylase activity

Organism: Caenorhabditis elegans
Source: Gene Ontology annotations
Aspect: molecular function
Evidence codes: IEA electronic annotation

Catalysis of the reaction: 5-hydroxy-L-tryptophan + H+ = CO2 + serotonin.

Genes annotated directly (1):
- hdl-1 (putative aromatic-L-amino-acid decarboxylase): enables, IEA

Identifier: GO:0036467
Parent terms: is a aromatic-L-amino-acid decarboxylase activity
